HP_AMYLOID_DEPOSITION_BY_ANATOMICAL_SITE
Homo sapiens, MSigDB 2026.2.Hs, Human Phenotype Ontology

Amyloid deposition by anatomical site. Amyloid deposition categorized according to the anatomical site of deposition. []

Exact source: HP:0020015

Members (25):
APOA1 APOE APP B2M COL7A1 CST3 FGA GSN IL31RA ITM2B LYZ MEFV MMP1 NLRP1 NLRP3 OSMR POLA1 PRNP PSEN2 RET SAA1 SLC7A7 TACSTD2 TNFRSF1A TTR
